Compound: ML257 Analog
Species: Homo sapiens
Database: Probes & Drugs

Targets (4):
- PKM (pyruvate kinase M1/2): biochemical pActivity 4.4
- TGR: biochemical pActivity 5.2
- FFP: biochemical pActivity 4.25
- RORC (RAR related orphan receptor C): biochemical pActivity 4.75
